ASB14 (Homo sapiens): relations recorded in curated interaction databases

ASB14 interacts with AKAP1 (BioGRID) [PMID 33961781]; AMFR (BioGRID) [PMID 33961781]; ARF4 (BioGRID) [PMID 24337577]; ARHGEF4 (BioGRID) [PMID 33961781]; ATP2A2 (BioGRID) [PMID 24337577]; CDKAL1 (BioGRID) [PMID 33961781]; CLCN3 (BioGRID) [PMID 33961781]; CUL5 (BioGRID) [PMID 24337577]; CYC1 (BioGRID) [PMID 24337577]; DNAJC11 (BioGRID) [PMID 33961781]; ELOB (BioGRID) [PMID 24337577]; ELOC (BioGRID) [PMID 24337577]; EMD (BioGRID) [PMID 24337577]; ESYT1 (BioGRID) [PMID 33961781]; FKBP8 (BioGRID) [PMID 33961781]; FRMD5 (BioGRID) [PMID 33961781]; GALK1 (BioGRID) [PMID 24337577]; GPAT2 (BioGRID) [PMID 33961781]; HSDL1 (BioGRID) [PMID 33961781]; MAOB (BioGRID) [PMID 33961781]; MARCHF7 (BioGRID) [PMID 33961781]; MFF (BioGRID) [PMID 33961781]; MYO19 (BioGRID) [PMID 33961781]; NOTCH2 (BioGRID) [PMID 24337577]; OSBPL8 (BioGRID) [PMID 33961781].
ASB14 interacts with PGAM5 (BioGRID) [PMID 24337577]; PHB2 (BioGRID) [PMID 24337577]; PNPLA2 (BioGRID) [PMID 33961781]; POTEF (IntAct/BioGRID) [PMID 28514442, 33961781]; PPP1R15B (BioGRID) [PMID 33961781]; PTPN1 (BioGRID) [PMID 33961781]; RHOT1 (BioGRID) [PMID 33961781]; RHOT2 (BioGRID) [PMID 33961781]; RPL23 (BioGRID) [PMID 24337577]; RPS16 (BioGRID) [PMID 24337577]; SLC25A1 (BioGRID) [PMID 24337577]; SLC25A5 (BioGRID) [PMID 24337577]; SLC25A6 (BioGRID) [PMID 24337577]; SLC27A3 (BioGRID) [PMID 33961781]; SREBF1 (BioGRID) [PMID 33961781]; SSR4 (BioGRID) [PMID 24337577]; SYBU (BioGRID) [PMID 33961781]; TOMM40 (BioGRID) [PMID 33961781]; TRABD (BioGRID) [PMID 33961781]; TUBA1A (BioGRID) [PMID 33961781]; TUFM (BioGRID) [PMID 24337577]; VAPA (BioGRID) [PMID 24337577]; VDAC1 (BioGRID) [PMID 24337577]; VRK2 (BioGRID) [PMID 33961781].